Organism: Mus musculus
Source: Alliance of Genome Resources curated wild-type expression
Aspect: anatomical structure

Genes expressed here (324):
- 9530091C08Rik: (TS23, RNA in situ) PMID:21267068
- 9630028B13Rik: (TS23, RNA in situ) PMID:21267068
- 9630041I06Rik: (TS23, RNA in situ) PMID:21267068
- Aadacl4fm1: (TS23, RNA in situ) PMID:21267068
- Abat: (TS23, RNA in situ) PMID:21267068
- Abhd3: (TS23, RNA in situ) PMID:21267068
- Ackr4: (TS23, RNA in situ) PMID:21267068
- Adarb2: (TS23, RNA in situ) PMID:21267068
- Adcyap1: (TS23, RNA in situ) PMID:21267068
- AI593442: (TS23, RNA in situ) PMID:21267068
- Ajap1: (TS23, RNA in situ) PMID:21267068
- Alx3: (TS23, RNA in situ) PMID:21267068
- Amigo2: (TS23, RNA in situ) PMID:21267068
- Amy: (TS23, RNA in situ) PMID:21267068
- Apbb2: (TS23, RNA in situ) PMID:21267068
- Arpp21: (TS23, RNA in situ) PMID:21267068
- Arrb1: (TS23, RNA in situ) PMID:21267068
- Arxes1: (TS23, RNA in situ) PMID:21267068
- Asic2: (TS23, RNA in situ) PMID:21267068
- Asns: (TS23, RNA in situ) PMID:21267068
- Astn2: (TS23, RNA in situ) PMID:21267068
- Atp1b1: (TS23, RNA in situ) PMID:21267068
- Atp8a2: (TS23, RNA in situ) PMID:21267068
- Atxn7: (TS23, RNA in situ) PMID:21267068
- Avil (advillin): (TS23, RNA in situ) PMID:21267068
- B3galt2: (TS23, RNA in situ) PMID:21267068
- B3gat1: (TS23, RNA in situ) PMID:21267068
- Bcl9: (TS23, RNA in situ) PMID:21267068
- Bmp3: (TS23, RNA in situ) PMID:21267068
- Brinp1: (TS23, RNA in situ) PMID:21267068
- Brinp3: (TS23, RNA in situ) PMID:21267068
- C230086J09Rik (RIKEN cDNA C230086J09 gene): (TS23, RNA in situ) PMID:21267068
- Ca11: (TS23, RNA in situ) PMID:21267068
- Ca8: (TS23, RNA in situ) PMID:21267068
- Cacna1i: (TS23, RNA in situ) PMID:21267068
- Cacna2d3: (TS23, RNA in situ) PMID:21267068
- Cadm2: (TS23, RNA in situ) PMID:21267068
- Cadps2 (Ca2+-dependent activator protein for secretion 2): (TS23, RNA in situ) PMID:21267068
- Calb1: (TS23, RNA in situ) PMID:21267068
- Camk2d: (TS23, RNA in situ) PMID:21267068
- Cbln2: (TS23, RNA in situ) PMID:21267068
- Ccdc88c: (TS23, RNA in situ) PMID:21267068
- Ccser1: (TS23, RNA in situ) PMID:21267068
- Cd47: (TS23, RNA in situ) PMID:21267068
- Cdh10: (TS23, RNA in situ) PMID:21267068
- Cdh13: (TS23, RNA in situ) PMID:21267068
- Cdh8: (TS23, RNA in situ) PMID:21267068
- Cdh9: (TS23, RNA in situ) PMID:21267068
- Cdk14: (TS23, RNA in situ) PMID:21267068
- Cdkl1: (TS23, RNA in situ) PMID:21267068
- Cfh: (TS23, RNA in situ) PMID:21267068
- Cgref1: (TS23, RNA in situ) PMID:21267068
- Chd5: (TS23, RNA in situ) PMID:21267068
- Chmp2b: (TS23, RNA in situ) PMID:21267068
- Chrm2: (TS23, RNA in situ) PMID:21267068
- Chrna3: (TS23, RNA in situ) PMID:21267068
- Chrna5: (TS23, RNA in situ) PMID:21267068
- Chst15: (TS23, RNA in situ) PMID:21267068
- Clcn2: (TS23, RNA in situ) PMID:21267068
- Clip2: (TS23, RNA in situ) PMID:21267068
- Cntn1: (TS23, RNA in situ) PMID:21267068
- Cntn2: (TS23, RNA in situ) PMID:21267068
- Cobl: (TS23, RNA in situ) PMID:21267068
- Coch: (TS23, RNA in situ) PMID:21267068
- Col8a1: (TS23, RNA in situ) PMID:21267068
- Cplx1: (TS23, RNA in situ) PMID:21267068
- Crim1: (TS23, RNA in situ) PMID:21267068
- Crym: (TS23, RNA in situ) PMID:21267068
- Cttnbp2: (TS23, RNA in situ) PMID:21267068
- Cxadr: (TS23, RNA in situ) PMID:21267068
- Cyb561: (TS23, RNA in situ) PMID:21267068
- D930028M14Rik: (TS23, RNA in situ) PMID:21267068
- Dab1: (TS23, RNA in situ) PMID:21267068
- Dach1: (TS23, RNA in situ) PMID:21267068
- Dach2: (TS23, RNA in situ) PMID:21267068
- Dact1 (dishevelled-binding antagonist of beta-catenin 1): (TS23, RNA in situ) PMID:21267068
- Dcdc2a: (TS23, RNA in situ) PMID:21267068
- Dchs2: (TS23, RNA in situ) PMID:21267068
- Ddx17: (TS23, RNA in situ) PMID:21267068
- Dmbx1: (TS23, RNA in situ) PMID:21267068
- Dnajc6: (TS23, RNA in situ) PMID:21267068
- Dock7: (TS23, RNA in situ) PMID:21267068
- Dpp6: (TS23, RNA in situ) PMID:21267068
- Draxin: (TS23, RNA in situ) PMID:21267068
- Dync1i1 (dynein cytoplasmic 1 intermediate chain 1): (TS23, RNA in situ) PMID:21267068
- E130008D07Rik (RIKEN cDNA E130008D07 gene): (TS23, RNA in situ) PMID:21267068
- Ebf3: (TS23, RNA in situ) PMID:21267068
- Edn1: (TS23, RNA in situ) PMID:21267068
- Egfr: (TS23, RNA in situ) PMID:21267068
- Elmo1: (TS23, RNA in situ) PMID:21267068
- En2: (TS23, RNA in situ) PMID:21267068
- Eogt: (TS23, RNA in situ) PMID:21267068
- Epb41l4a: (TS23, RNA in situ) PMID:21267068
- Epha3 (Eph receptor A3): (TS23, RNA in situ) PMID:21267068
- Epha5: (TS23, RNA in situ) PMID:21267068
- Epha7: (TS23, RNA in situ) PMID:21267068
- Fam184b: (TS23, RNA in situ) PMID:21267068
- Fam81a: (TS23, RNA in situ) PMID:21267068
- Fat3: (TS23, RNA in situ) PMID:21267068
- Fbln2: (TS23, RNA in situ) PMID:21267068
- Fgf15: (TS23, RNA in situ) PMID:21267068
- Flrt3: (TS23, RNA in situ) PMID:21267068
- Foxp2 (forkhead box P2): (TS23, RNA in situ) PMID:21267068
- Fry (FRY microtubule binding protein): (TS23, RNA in situ) PMID:21267068
- Fst: (TS23, RNA in situ) PMID:21267068
- Gfra1: (TS23, RNA in situ) PMID:21267068
- Gjc1: (TS23, RNA in situ) PMID:21267068
- Gpc5: (TS23, RNA in situ) PMID:21267068
- Gpr26: (TS23, RNA in situ) PMID:21267068
- Gria1: (TS23, RNA in situ) PMID:21267068
- Grin1: (TS23, RNA in situ) PMID:21267068
- Grin2a: (TS23, RNA in situ) PMID:21267068
- Gzmn (granzyme N): (TS23, RNA in situ) PMID:21267068
- Hip1r: (TS23, RNA in situ) PMID:21267068
- Hmgcs2: (TS23, RNA in situ) PMID:21267068
- Hs6st2: (TS23, RNA in situ) PMID:21267068
- Hs6st3: (TS23, RNA in situ) PMID:21267068
- Ica1: (TS23, RNA in situ) PMID:21267068
- Igsf21: (TS23, RNA in situ) PMID:21267068
- Il1rapl1: (TS23, RNA in situ) PMID:21267068
- Inpp4b: (TS23, RNA in situ) PMID:21267068
- Irx1: (TS23, RNA in situ) PMID:21267068
- Irx2: (TS23, RNA in situ) PMID:21267068
- Isl2: (TS23, RNA in situ) PMID:21267068
- Jdp2 (Jun dimerization protein 2): (TS23, RNA in situ) PMID:21267068
- Jmjd1c: (TS23, RNA in situ) PMID:21267068
- Kcna6 (potassium voltage-gated channel, shaker-related, subfamily, member 6): (TS23, RNA in situ) PMID:21267068
- Kcnd2 (potassium voltage-gated channel, Shal-related family, member 2): (TS23, RNA in situ) PMID:21267068
- Kcnip1: (TS23, RNA in situ) PMID:21267068
- Kctd1: (TS23, RNA in situ) PMID:21267068
- Kctd16: (TS23, RNA in situ) PMID:21267068
- Kctd8: (TS23, RNA in situ) PMID:21267068
- Kif13a: (TS23, RNA in situ) PMID:21267068
- Kif26b: (TS23, RNA in situ) PMID:21267068
- Kitl: (TS23, RNA in situ) PMID:21267068
- Klhdc8a: (TS23, RNA in situ) PMID:21267068
- Klhl13: (TS23, RNA in situ) PMID:21267068
- Klhl5: (TS23, RNA in situ) PMID:21267068
- Kndc1: (TS23, RNA in situ) PMID:21267068
- Lamp5: (TS23, RNA in situ) PMID:21267068
- Lmo4: (TS23, RNA in situ) PMID:21267068
- Lrrn3 (leucine rich repeat protein 3, neuronal): (TS23, RNA in situ) PMID:21267068
- Lrrtm1: (TS23, RNA in situ) PMID:21267068
- Lrrtm3: (TS23, RNA in situ) PMID:21267068
- Lrrtm4: (TS23, RNA in situ) PMID:21267068
- LTO1: (TS23, RNA in situ) PMID:21267068
- Ly6h: (TS23, RNA in situ) PMID:21267068
- Lypd1: (TS23, RNA in situ) PMID:21267068
- Mast4: (TS23, RNA in situ) PMID:21267068
- Mdga1: (TS23, RNA in situ) PMID:21267068
- Medag: (TS23, RNA in situ) PMID:21267068
- Mef2c: (TS23, RNA in situ) PMID:21267068
- Mir145a: (TS23, RNA in situ) PMID:21267068
- Mir206: (TS23, RNA in situ) PMID:21267068
- Mir207: (TS23, RNA in situ) PMID:21267068
- Mir210: (TS23, RNA in situ) PMID:21267068
- Mir296: (TS23, RNA in situ) PMID:21267068
- Mir297-1: (TS23, RNA in situ) PMID:21267068
- Mir297a-2 (microRNA 297a-2): (TS23, RNA in situ) PMID:21267068
- Mir297a-3: (TS23, RNA in situ) PMID:21267068
- Mir297a-4: (TS23, RNA in situ) PMID:21267068
- Mir466g: (TS23, RNA in situ) PMID:21267068
- Mir467c: (TS23, RNA in situ) PMID:21267068
- Mir574: (TS23, RNA in situ) PMID:21267068
- Mir654: (TS23, RNA in situ) PMID:21267068
- Mir665: (TS23, RNA in situ) PMID:21267068
- Mir669a-1: (TS23, RNA in situ) PMID:21267068
- Mir669a-10: (TS23, RNA in situ) PMID:21267068
- Mir669a-11: (TS23, RNA in situ) PMID:21267068
- Mir669a-12: (TS23, RNA in situ) PMID:21267068
- Mir669a-2: (TS23, RNA in situ) PMID:21267068
- Mir669a-3: (TS23, RNA in situ) PMID:21267068
- Mir669a-4: (TS23, RNA in situ) PMID:21267068
- Mir669a-5: (TS23, RNA in situ) PMID:21267068
- Mir669a-6: (TS23, RNA in situ) PMID:21267068
- Mir669a-7: (TS23, RNA in situ) PMID:21267068
- Mir669a-8: (TS23, RNA in situ) PMID:21267068
- Mir669a-9: (TS23, RNA in situ) PMID:21267068
- Mir672: (TS23, RNA in situ) PMID:21267068
- Mir678 (microRNA 678): (TS23, RNA in situ) PMID:21267068
- Mmp17: (TS23, RNA in situ) PMID:21267068
- Myo10: (TS23, RNA in situ) PMID:21267068
- Ndrg4: (TS23, RNA in situ) PMID:21267068
- Ndst3: (TS23, RNA in situ) PMID:21267068
- Ndst4 (N-deacetylase/N-sulfotransferase (heparin glucosaminyl) 4): (TS23, RNA in situ) PMID:21267068
- Nectin3 (nectin cell adhesion molecule 3): (TS23, RNA in situ) PMID:21267068
- Nefl: (TS23, RNA in situ) PMID:21267068
- Nefm: (TS23, RNA in situ) PMID:21267068
- Neurod1: (TS23, RNA in situ) PMID:21267068
- Nos1: (TS23, RNA in situ) PMID:21267068
- Nova2: (TS23, RNA in situ) PMID:21267068
- Npas3: (TS23, RNA in situ) PMID:21267068
- Nptx1: (TS23, RNA in situ) PMID:21267068
- Nr2f2 (nuclear receptor subfamily 2, group F, member 2): (TS23, RNA in situ) PMID:21267068
- Nrg1: (TS23, RNA in situ) PMID:21267068
- Nrip3: (TS23, RNA in situ) PMID:21267068
- Nrxn3: (TS23, RNA in situ) PMID:21267068
- Ntm: (TS23, RNA in situ) PMID:21267068
- Ntng2: (TS23, RNA in situ) PMID:21267068
- Ntrk1: (TS23, RNA in situ) PMID:21267068
- Nxph4: (TS23, RNA in situ) PMID:21267068
- Onecut2: (TS23, RNA in situ) PMID:21267068
- Opcml: (TS23, RNA in situ) PMID:21267068
- Oprl1: (TS23, RNA in situ) PMID:21267068
- Paral1: (TS23, RNA in situ) PMID:21267068
- Parm1: (TS23, RNA in situ) PMID:21267068
- Parvb (parvin, beta): (TS23, RNA in situ) PMID:21267068
- Pax5: (TS23, RNA in situ) PMID:21267068
- Pax6: (TS23, RNA in situ) PMID:21267068
- Pcbp3: (TS23, RNA in situ) PMID:21267068
- Pcdh10: (TS23, RNA in situ) PMID:21267068
- Pcdh11x: (TS23, RNA in situ) PMID:21267068
- Pcdh20: (TS23, RNA in situ) PMID:21267068
- Pcdh7: (TS23, RNA in situ) PMID:21267068
- Pcdhb9: (TS23, RNA in situ) PMID:21267068
- Pcp4: (TS23, RNA in situ) PMID:21267068
- Pfkp: (TS23, RNA in situ) PMID:21267068
- Phf24: (TS23, RNA in situ) PMID:21267068
- Phlda1: (TS23, RNA in situ) PMID:21267068
- Pirt: (TS23, RNA in situ) PMID:21267068
- Plcxd2: (TS23, RNA in situ) PMID:21267068
- Plekha5: (TS23, RNA in situ) PMID:21267068
- Plekhd1: (TS23, RNA in situ) PMID:21267068
- Plxdc2: (TS23, RNA in situ) PMID:21267068
- Ppip5k2: (TS23, RNA in situ) PMID:21267068
- Ppp1r16b (protein phosphatase 1, regulatory subunit 16B): (TS23, RNA in situ) PMID:21267068
- Prkar1b: (TS23, RNA in situ) PMID:21267068
- Prox1 (prospero homeobox 1): (TS23, RNA in situ) PMID:21267068
- Prune2: (TS23, RNA in situ) PMID:21267068
- Ptchd1: (TS23, RNA in situ) PMID:21267068
- Ptchd4: (TS23, RNA in situ) PMID:21267068
- Rab42: (TS23, RNA in situ) PMID:21267068
- Rasal2 (RAS protein activator like 2): (TS23, RNA in situ) PMID:21267068
- Rftn1: (TS23, RNA in situ) PMID:21267068
- Rgs4: (TS23, RNA in situ) PMID:21267068
- Rhob: (TS23, RNA in situ) PMID:21267068
- Rit2 (Ras-like without CAAX 2): (TS23, RNA in situ) PMID:21267068
- Rnf182: (TS23, RNA in situ) PMID:21267068
- Rnpc3: (TS23, RNA in situ) PMID:21267068
- Robo1: (TS23, RNA in situ) PMID:21267068
- Robo3: (TS23, RNA in situ) PMID:21267068
- Rora: (TS23, RNA in situ) PMID:21267068
- Rprm: (TS23, RNA in situ) PMID:21267068
- Rps6kl1: (TS23, RNA in situ) PMID:21267068
- Runx1t1: (TS23, RNA in situ) PMID:21267068
- Sall1: (TS23, RNA in situ) PMID:21267068
- Samd7: (TS23, RNA in situ) PMID:21267068
- Scn3b: (TS23, RNA in situ) PMID:21267068
- Scrn1: (TS23, RNA in situ) PMID:21267068
- Scrt2: (TS23, RNA in situ) PMID:21267068
- Sdk2: (TS23, RNA in situ) PMID:21267068
- Sema3f: (TS23, RNA in situ) PMID:21267068
- Sema6d: (TS23, RNA in situ) PMID:21267068
- Sez6l2: (TS23, RNA in situ) PMID:21267068
- Sh3rf1: (TS23, RNA in situ) PMID:21267068
- Sh3rf2: (TS23, RNA in situ) PMID:21267068
- Shb: (TS23, RNA in situ) PMID:21267068
- Shisa7: (TS23, RNA in situ) PMID:21267068
- Sik1: (TS23, RNA in situ) PMID:21267068
- Slc12a5: (TS23, RNA in situ) PMID:21267068
- Slc1a6 (solute carrier family 1 (high affinity aspartate/glutamate transporter), member 6): (TS23, RNA in situ) PMID:21267068
- Slc22a8: (TS23, RNA in situ) PMID:21267068
- Slc30a3: (TS23, RNA in situ) PMID:21267068
- Slc35f1: (TS23, RNA in situ) PMID:21267068
- Slc36a1: (TS23, RNA in situ) PMID:21267068
- Slc38a1: (TS23, RNA in situ) PMID:21267068
- Slc3a2: (TS23, RNA in situ) PMID:21267068
- Slc44a5: (TS23, RNA in situ) PMID:21267068
- Slc4a3: (TS23, RNA in situ) PMID:21267068
- Slc6a15: (TS23, RNA in situ) PMID:21267068
- Slc6a17: (TS23, RNA in situ) PMID:21267068
- Slc6a5: (TS23, RNA in situ) PMID:21267068
- Slc6a6: (TS23, RNA in situ) PMID:21267068
- Slc7a1: (TS23, RNA in situ) PMID:21267068
- Slc8a1: (TS23, RNA in situ) PMID:21267068
- Slitrk1: (TS23, RNA in situ) PMID:21267068
- Snap91: (TS23, RNA in situ) PMID:21267068
- Snhg11: (TS23, RNA in situ) PMID:21267068
- Snurf: (TS23, RNA in situ) PMID:21267068
- Sorbs2: (TS23, RNA in situ) PMID:21267068
- Sorcs1 (sortilin-related VPS10 domain containing receptor 1): (TS23, RNA in situ) PMID:21267068
- Sorl1 (sortilin-related receptor, LDLR class A repeats-containing): (TS23, RNA in situ) PMID:21267068
- Sox2: (TS23, RNA in situ) PMID:21267068
- Spred3: (TS23, RNA in situ) PMID:21267068
- Stau2 (staufen double-stranded RNA binding protein 2): (TS23, RNA in situ) PMID:21267068
- Stmn3: (TS23, RNA in situ) PMID:21267068
- Stxbp5l: (TS23, RNA in situ) PMID:21267068
- Stxbp6: (TS23, RNA in situ) PMID:21267068
- Synpr: (TS23, RNA in situ) PMID:21267068
- Tafa4: (TS23, RNA in situ) PMID:21267068
- Tcerg1l: (TS23, RNA in situ) PMID:21267068
- Tfap2b: (TS23, RNA in situ) PMID:21267068
- Thsd7a: (TS23, RNA in situ) PMID:21267068
- Tlcd3b: (TS23, RNA in situ) PMID:21267068
- Tle4: (TS23, RNA in situ) PMID:21267068
- Tmem132d: (TS23, RNA in situ) PMID:21267068
- Tmem145: (TS23, RNA in situ) PMID:21267068
- Tmem178 (transmembrane protein 178): (TS23, RNA in situ) PMID:21267068
- Tnr: (TS23, RNA in situ) PMID:21267068
- Tpd52: (TS23, RNA in situ) PMID:21267068
- Trank1: (TS23, RNA in situ) PMID:21267068
- Trib1: (TS23, RNA in situ) PMID:21267068
- Trim9: (TS23, RNA in situ) PMID:21267068
- Trmt10c: (TS23, RNA in situ) PMID:21267068
- Tshz1: (TS23, RNA in situ) PMID:21267068
- Tspan7: (TS23, RNA in situ) PMID:21267068
- Unc13c: (TS23, RNA in situ) PMID:21267068
- Unc5c: (TS23, RNA in situ) PMID:21267068
- Uncx: (TS23, RNA in situ) PMID:21267068
- Vav3: (TS23, RNA in situ) PMID:21267068
- Vldlr: (TS23, RNA in situ) PMID:21267068
- Vstm2a: (TS23, RNA in situ) PMID:21267068
- Washc5 (WASH complex subunit 5): (TS23, RNA in situ) PMID:21267068
- Zcchc12: (TS23, RNA in situ) PMID:21267068
- Zcchc18: (TS23, RNA in situ) PMID:21267068
- Zcchc7: (TS23, RNA in situ) PMID:21267068
- Zdbf2: (TS23, RNA in situ) PMID:21267068
- Zdhhc24: (TS23, RNA in situ) PMID:21267068
- Zfhx3: (TS23, RNA in situ) PMID:21267068
- Zfp114: (TS23, RNA in situ) PMID:21267068
- Zfp36l1: (TS23, RNA in situ) PMID:21267068
- Zfp462: (TS23, RNA in situ) PMID:21267068
- Zim1: (TS23, RNA in situ) PMID:21267068
- Zmat4: (TS23, RNA in situ) PMID:21267068

Structure: rest of cerebellum mantle layer
Identifier: EMAPA:18560
Parent terms: part of rest of cerebellum
